# regulation of thymocyte migration

Organism: Macaca mulatta
Source: Gene Ontology annotations
Aspect: biological process
Evidence codes: IBA biological aspect of ancestor; IEA electronic annotation

Any process that modulates the frequency, rate or extent of thymocyte migration.

Genes annotated directly (1):
- AIRE (autoimmune regulator): involved in, IBA; IEA

Further genes annotated to more specific terms (1):
CCR2

Identifier: GO:2000410
Synonyms: regulation of thymic lymphocyte migration
Parent terms: is a regulation of T cell migration
Regulates: regulates thymocyte migration
Child terms with annotated genes: positive regulation of thymocyte migration (1)
